# lactate metabolic process

Organism: Nakaseomyces glabratus CBS 138
Source: Gene Ontology annotations
Aspect: biological process
Evidence codes: IMP mutant phenotype

The chemical reactions and pathways involving lactate, the anion of lactic acid.

Genes annotated directly (1):
- CYB2 (L-lactate dehydrogenase (cytochrome)): acts upstream of or within, IMP PMID:21931845

Identifier: GO:0006089
Synonyms: 2-hydroxypropanoate metabolic process; 2-hydroxypropanoate metabolism; alpha-hydroxypropionate metabolic process; alpha-hydroxypropionate metabolism; lactate metabolism
Parent terms: is a monocarboxylic acid metabolic process
